# dendritic microtubule

Organism: Homo sapiens
Source: Gene Ontology annotations
Aspect: cellular component
Evidence codes: IDA direct assay; IEA electronic annotation; ISS sequence or structural similarity

Any microtubule in a dendrite, a neuron projection.

Genes annotated directly (3):
- MAP1A (microtubule associated protein 1A): located in, ISS (part of Purkinje cell; part of Purkinje cell layer of cerebellar cortex); IEA
- BAG2 (BAG cochaperone 2): colocalizes with, IEA; ISS (part of hippocampal neuron) PMID:19228967
- ZNF804A (zinc finger protein 804A): located in, IDA (part of neural stem cell) PMID:27837918

Identifier: GO:1901588
Synonyms: microtubule of dendrite; microtubulus of dendrite
Parent terms: is a microtubule; part of dendrite
